Organism: Homo sapiens
Source: Enrichr library DisGeNET
Set type: genes associated with a disease
Resource: https://www.disgenet.org

Genes (10):
- CCDC8 (coiled-coil domain containing 8 subunit of 3M complex)
- CEP120 (centrosomal protein 120)
- CUL7 (cullin 7)
- EVC (EvC ciliary complex subunit 1)
- OBSL1 (obscurin like cytoskeletal adaptor 1)
- NEK1 (NIMA related kinase 1)
- DYNC2LI1 (dynein cytoplasmic 2 light intermediate chain 1)
- DYNC2I2 (dynein 2 intermediate chain 2)
- COL2A1 (collagen type II alpha 1 chain)
- EVC2 (EvC ciliary complex subunit 2)

Set: Horizontal ribs
